microRNA set: Temozolomide
Species: Homo sapiens
Database: miEAA, SM2miR mature

microRNAs (18):
hsa-miR-145-5p, hsa-miR-153-3p, hsa-miR-9-5p, hsa-miR-181b-5p, hsa-miR-195-5p, hsa-miR-137-3p, hsa-miR-193b-5p, hsa-miR-21-5p, hsa-miR-26a-5p, hsa-miR-125b-5p, hsa-miR-584-5p, hsa-miR-155-5p, hsa-let-7d-5p, hsa-miR-135a-5p, hsa-miR-210-3p, hsa-miR-133a-3p, hsa-miR-24-3p, hsa-miR-219a-1-3p
